Organism: Drosophila melanogaster
Source: FlyBase phenotype annotations (phenotypic class, or the anatomical structure affected)

Genes whose perturbation gives this phenotype (2):
- Ras64B (Ras oncogene at 64B): Ras64B<Val14> (maternal effect) PMID:2838380; Ras64B<Val14.hs> (maternal effect) PMID:2838380
- ds (dachsous): ds<38k> (ectopic) PMID:15175250

Phenotype: humeral sclerite
An anteriorly located sclerite of the wing hinge, closely associated with the anterior arm of the 1st axillary sclerite (FBbt:00004738). It is immediately distal to the tegula (FBbt:00004730) and its distal end as associates with the proximal end of the costal vein.
Identifier: FBbt:00004734
Synonyms: humeral plate
Parent terms: is a wing sclerite
